Structure: alimentary system smooth muscle
Species: Mus musculus
Database: Alliance of Genome Resources curated wild-type expression
Identifier: EMAPA:35117
Parent terms: is a smooth muscle tissue; part of alimentary system
Child terms with annotated genes: esophagus smooth muscle (7); intestine smooth muscle (184); stomach smooth muscle (12)
Aspect: anatomical structure

Genes expressed here (11):
- Nfil3 (nuclear factor, interleukin 3, regulated): (TS28, knock-in reporter) PMID:19995955
- Pdgfa (platelet derived growth factor, alpha): (TS22, knock-in reporter) PMID:25166724
- Mc1r (melanocortin 1 receptor): (TS21, RNA in situ) PMID:29316344
- Fgfr2 (fibroblast growth factor receptor 2): (TS22, RNA in situ) PMID:7655084; (TS24, RNA in situ) PMID:7655084
- Fzd2 (frizzled class receptor 2): (TS28, RNA in situ) PMID:10903145
- Pip5k1c (phosphatidylinositol-4-phosphate 5-kinase, type 1 gamma): (TS22, immunohistochemistry) PMID:38275211; (TS26, immunohistochemistry) PMID:38275211
- Itpk1 (inositol 1,3,4-triphosphate 5/6 kinase): (TS28, knock-in reporter) PMID:19482943
- Fgf7 (fibroblast growth factor 7): (TS24, RNA in situ) PMID:7655084; (TS22, RNA in situ) PMID:7655084
- Dmpk (dystrophia myotonica-protein kinase): (TS22, RNA in situ) PMID:15598648
- Aff1 (AF4/FMR2 family, member 1): (TS28, RNA in situ) PMID:9365243; (TS21, RNA in situ) PMID:9365243; 2 more
- Zeb2 (zinc finger E-box binding homeobox 2): (TS22, RNA in situ) PMID:16957952

Further genes annotated to more specific terms (190):
Abhd2, Abi2, Acot7, Acta2, Actc1, Actg2, Adam19, Adamts8, Adcy3, Adcy5, Adm, Akap12, Akap6, Akt3, Arhgef12, Arnt2, Atp1a2, Atp2b4, Boc, Cacna1h, Calca, Cald1, Carmn, Casq1, Cav1,
Cbx6, Cckar, Ccl2, Chrm2, Cnn1, Cnp, Col11a1, Crispld2, Crmp1, Csrp1, Cttnbp2, Cuedc1, Ddr2, Des, Dmd, Dusp10, Efs, Emilin3, Enc1, Fbxo32, Fgf1, Flna, Fn1, Fnbp1, Foxf1,
Foxf2, Foxp2, Frem2, Fxyd2, Fzd3, Gab2, Gas1, Gdnf, Gem, Gli1, Gli3, Gnaq, Gpc4, Gpc6, Gpr20, Grem1, Grem2, Gtf2ird1, Hand1, Hectd1, Hhip, Hoxa5, Hoxa9, Hoxb4, Hoxb5,
Hoxd3, Id4, Igf2r, Igfbp2, Irag1, Itga1, Itga4, Itga5, Itga9, Itih5, Jun, Kcnip1, Kit, Kras, Lgr4, Limk2, Lmo4, Lmod1, Lpp, Lrig1, Lrp1, Ltbp1, Map1b, Mapk8ip1, Mapt,
Matn4, Mef2c, Meis1, Mfng, Mib1, Mib2, Mki67, Mocs2, Mrtfb, Msx2, Myadm, Myh11, Myh7b, Myl9, Myocd, Myom1, Ncald, Ncam1, Nell2, Nexn, Nf1, Nkd1, Nos1, Notch1, Notch2,
Npnt, Nrbp2, Nt5c3, Ntf3, P3h2, Pakap, Pam16, Pax4, Pcdh7, Pde3a, Phpt1, Plau, Plcb4, Pomc, Popdc2, Prkg1, Psd, Ptms, Ptn, Pygl, Rarb, Rbp1, Rbpms, Rbpms2, Rfng,
Rgma, Rspo3, Sall2, Slc1a4, Slc22a17, Slc8a1, Smad9, Smoc2, Smtn, Sorbs1, Sox12, Sox4, Svil, Synm, Syp, Tagln, Tgfb1, Tgfb1i1, Tgfb2, Tgfb3, Tgfbr2, Thbs1, Thbs2, Thbs4, Tmem47,
Tnc, Tnnt2, Trpv1, Tshz1, Tspan9, Tulp4, Ubp1, Uchl1, Vcam1, Wwtr1, Zbtb6, Zeb1, Zfp423, Zic3, Zyx
